GTPase activating protein binding
Macaca mulatta, Gene Ontology annotations

Binding to a GTPase activating protein.

Identifier: GO:0032794
Synonyms: GAP binding
Parent terms: is a protein binding
Aspect: molecular function
Evidence codes: IBA biological aspect of ancestor; IEA electronic annotation

Genes annotated directly (2):
- NKIRAS1 (NFKB inhibitor interacting Ras like 1): enables, IEA; IBA
- NKIRAS2 (NFKB inhibitor interacting Ras like 2): enables, IBA; IEA

Genes annotated directly: enables, IEA (8):
- CDH1 (cadherin 1)
- FMNL1 (formin like 1)
- FMNL3 (formin like 3)
- GAPVD1 (GTPase activating protein and VPS9 domains 1)
- PIN1 (peptidylprolyl cis/trans isomerase, NIMA-interacting 1)
- PLCD1 (phospholipase C delta 1)
- PLXNB1 (plexin B1)
- RGS14 (regulator of G protein signaling 14)
